# regulation of monoatomic ion transport (GO:0043269)

Organism: Homo sapiens
Source: miEAA, GO Annotations indirect mature

microRNAs (8):
- hsa-miR-331-3p
- hsa-miR-3919
- hsa-miR-3925-5p
- hsa-miR-4756-3p
- hsa-miR-486-5p
- hsa-miR-6729-3p
- hsa-miR-6801-3p
- hsa-miR-6810-3p
